# 16597596-TableS3-2

Organism: Homo sapiens
Source: Harmonizome dataset GeneSigDB Published Gene Signatures
Set type: PubMedID
Association: gene-PubMedID associations by PubMedID of publication reporting gene signature
Measurement: association by data aggregation

Genes (45):
ACADVL, ANK3, AR, B2M, CALCOCO2, CASP6, CDC42BPA, CDC42EP4, CDK2AP1, CLIC2, CNN3, COLGALT2, COX7A2L, CTTN, DMTN, FSCN1, GCLC, HLA-DMB, IQGAP1, KIF5C, LGALS1, MAPK8IP1, MPL, MYL4, NSA2,
OAZ1, OPTN, PF4, PLOD2, PPBP, RACK1, RHD, SCRN1, SELENBP1, SEPTIN2, ST7, TLE5, TMCC2, TOMM7, TRAK2, TRIM58, UCHL1, VDAC2, WIPI2, YBX3

Study: PMID:16597596
Link: http://genesigdb.org/genesigdb/signaturedetail.jsp?signatureId=16597596-TableS3-2
